Organism: Homo sapiens
Source: Alliance of Genome Resources disease annotations
Evidence codes: IAGP association of genotype and phenotype; IDA direct assay; IEA electronic annotation; IEP expression pattern; IMP mutant phenotype

Associated genes (203):
- GFER: implicated, IDA PMID:20332418 | marker via orthology, IEA based on Gfer (Rno)
- ARG2: marker via orthology, IEA based on Arg2 (Rno)
- AZGP1: marker, IEP PMID:23849457
- FAS: marker via orthology, IEA based on Fas (Rno) | marker, IEP PMID:21374789
- ANXA5: implicated, IDA PMID:21918686
- PROC: implicated, IDA PMID:19092124
- APAF1: marker via orthology, IEA based on Apaf1 (Rno)
- HSP90AA1 (heat shock protein 90 alpha family class A member 1): implicated via orthology, IEA based on Hsp90aa1 (Rno)
- BECN1: marker via orthology, IEA based on Becn1 (Rno)
- PROCR: marker via orthology, IEA based on Procr (Rno)
- NOX1: marker via orthology, IEA based on Nox1 (Rno)
- WNT4: implicated via orthology, IEA based on Wnt4 (Rno)
- HSF1: marker via orthology, IEA based on Hsf1 (Rno)
- IL6: marker, IEP PMID:18074478
- CD40: implicated via orthology, IEA based on Cd40 (Rno)
- EGF: marker, IEP PMID:20482449 | marker via orthology, IEA based on Egf (Rno)
- ATM (ATM serine/threonine kinase): marker via orthology, IEA based on Atm (Rno)
- PDGFRB: marker via orthology, IEA based on Pdgfrb (Rno)
- NDUFB8: marker via orthology, IEA based on Ndufb8 (Rno)
- ADRB2: implicated, IMP PMID:19887504; IMP PMID:14747378 | marker via orthology, IEA based on Adrb2 (Rno)
- DHFR: marker via orthology, IEA based on Dhfr (Rno)
- MIR494: marker, IEP PMID:23160513
- MET: marker via orthology, IEA based on Met (Rno)
- LCN2: marker, IEP PMID:23336369; IEP PMID:28411423; IEP PMID:23085062 | marker via orthology, IEA based on Lcn2 (Rno)
- FCGR1A (Fc gamma receptor Ia): implicated, IMP PMID:22402584
- HDAC5: marker via orthology, IEA based on Hdac5 (Rno)
- ICAM1: marker via orthology, IEA based on Icam1 (Rno)
- CCN2 (cellular communication network factor 2): marker via orthology, IEA based on Ccn2 (Rno)
- VCAM1: marker via orthology, IEA based on Vcam1 (Rno)
- TLR4: implicated via orthology, IEA based on Tlr4 (Rno)
- HDAC3: marker via orthology, IEA based on Hdac3 (Rno)
- ADAMTS1: marker via orthology, IEA based on Adamts1 (Rno)
- BAX: marker via orthology, IEA based on Bax (Rno)
- SLC22A2: implicated, IAGP PMID:19625999 | implicated via orthology, IEA based on Slc22a2 (Rno)
- UTS2R: implicated via orthology, IEA based on Uts2r (Rno)
- PLAU: marker, IEP PMID:16387096
- MAPK8 (mitogen-activated protein kinase 8): implicated via orthology, IEA based on Mapk8 (Rno)
- CSF1 (colony stimulating factor 1): marker, IEP PMID:19196448
- FGA: marker via orthology, IEA based on Fga (Rno)
- SERPINA1 (serpin family A member 1): implicated, IDA PMID:28235038
- PLAT: marker, IEP PMID:9767551
- APOA1: implicated, IDA PMID:18535924
- H2AX: marker via orthology, IEA based on H2ax (Rno)
- TGFA: marker via orthology, IEA based on Tgfa (Rno)
- SELL: marker via orthology, IEA based on Sell (Rno)
- ADIPOQ: implicated, IDA PMID:21412771
- NPPA: marker via orthology, IEA based on Nppa (Rno) | implicated, IDA PMID:19298916; IDA PMID:20471588
- IL18: implicated via orthology, IEA based on Il18 (Rno)
- HAS2: marker via orthology, IEA based on Has2 (Rno)
- SRC: marker via orthology, IEA based on Src (Rno)
- PTAFR: implicated via orthology, IEA based on Ptafr (Rno)
- XDH: implicated via orthology, IEA based on Xdh (Rno)
- INHBB: marker via orthology, IEA based on Inhbb (Rno)
- TNFRSF1A: marker, IEP PMID:18074478; IEP PMID:12500222
- GPX3: marker, IEP PMID:36583727 | marker via orthology, IEA based on Gpx3 (Rno)
- HSPA5: marker via orthology, IEA based on Hspa5 (Rno)
- RNLS: implicated, IDA PMID:23393318
- DRD3: implicated via orthology, IEA based on Drd3 (Rno)
- HES1: marker via orthology, IEA based on Hes1 (Rno)
- HSP90AA4P: implicated via orthology, IEA based on Hsp90aa1 (Rno)
- CDKN1B: marker via orthology, IEA based on Cdkn1b (Rno)
- AR: marker via orthology, IEA based on Ar (Rno)
- AGER: implicated, IDA PMID:21811803
- CASP12 (caspase 12 (gene/pseudogene)): marker via orthology, IEA based on Casp12 (Rno)
- MIR146A: marker via orthology, IEA based on Mir146a (Rno)
- DHFR2 (dihydrofolate reductase 2): marker via orthology, IEA based on Dhfr (Rno)
- GSTP1: marker, IEP PMID:20798258
- HSPA8: marker via orthology, IEA based on Hspa8 (Rno)
- EP300: marker via orthology, IEA based on Ep300 (Rno)
- ENG: marker via orthology, IEA based on Eng (Rno)
- MAP1LC3A: marker via orthology, IEA based on Map1lc3a (Rno)
- HAS1: marker via orthology, IEA based on Has1 (Rno)
- BCL2: marker via orthology, IEA based on Bcl2 (Rno)
- ACO1: marker via orthology, IEA based on Aco1 (Rno)
- LGALS3: marker via orthology, IEA based on Lgals3 (Rno)
- FASLG: marker via orthology, IEA based on Faslg (Rno)
- GOT2: marker via orthology, IEA based on Got2 (Rno)
- CRP: implicated, IDA PMID:22694718; IDA PMID:23102387 | marker via orthology, IEA based on Crp (Rno)
- GPT: marker via orthology, IEA based on Gpt (Rno)
- PPARG: marker, IEP PMID:16221712 | implicated via orthology, IEA based on Pparg (Rno)
- NOS2: marker via orthology, IEA based on Nos2 (Rno)
- THBD: implicated, IMP PMID:17804460 | implicated via orthology, IEA based on Thbd (Rno)
- ALAD: marker via orthology, IEA based on Alad (Rno)
- CASP7: marker via orthology, IEA based on Casp7 (Rno)
- CTLA4: implicated, IDA PMID:9407517
- ALOX5: implicated via orthology, IEA based on Alox5 (Rno)
- ELANE: implicated via orthology, IEA based on Elane (Rno)
- IGF1R (insulin like growth factor 1 receptor): marker via orthology, IEA based on Igf1r (Rno)
- KL: marker via orthology, IEA based on Kl (Rno)
- HSP90B1: implicated via orthology, IEA based on Hsp90b1 (Rno)
- TLR2: implicated via orthology, IEA based on Tlr2 (Rno)
- ANXA1: implicated via orthology, IEA based on Anxa1 (Rno)
- MIR30E: marker via orthology, IEA based on Mir30e (Rno) | marker, IEP PMID:27528406
- GSR: marker via orthology, IEA based on Gsr (Rno)
- MFN1: marker via orthology, IEA based on Mfn1 (Rno)
- ACVR2B: implicated, IMP PMID:27732750
- HYAL1: marker via orthology, IEA based on Hyal1 (Rno)
- MIR320A: marker via orthology, IEA based on Mir320a (Rno)
- LEP: implicated via orthology, IEA based on Lep (Rno)
- GPX4: marker via orthology, IEA based on Gpx4 (Rno)
- ACE (angiotensin I converting enzyme): implicated via orthology, IEA based on Ace (Rno)
- ECE1: marker via orthology, IEA based on Ece1 (Rno)
- ADM: implicated, IDA PMID:20538296 | marker via orthology, IEA based on Adm (Rno)
- AVPR1A: implicated via orthology, IEA based on Avpr1a (Rno)
- EPO: implicated, IDA PMID:22235348; IDA PMID:22209169; IDA PMID:19961832; 1 more
- MB (myoglobin): marker, IEP PMID:23497406 | implicated via orthology, IEA based on Mb (Rno)
- MIR30A: marker, IEP PMID:27528406 | marker via orthology, IEA based on Mir30a (Rno)
- EGLN3: marker via orthology, IEA based on Egln3 (Rno)
- TFPI: implicated, IDA PMID:11796005
- DAXX: marker, IEP PMID:18480747
- ADAM2 (ADAM metallopeptidase domain 2): marker via orthology, IEA based on Adam2 (Rno)
- NQO1: marker via orthology, IEA based on Nqo1 (Rno)
- MIR423 (microRNA 423): marker, IEP PMID:32984995 | implicated via orthology, IEA based on Mir423 (Rno)
- G6PD: marker via orthology, IEA based on G6pd (Rno)
- CAPN1 (calpain 1): marker via orthology, IEA based on Capn1 (Rno)
- SERPINC1: implicated via orthology, IEA based on Serpinc1 (Rno) | marker, IEP PMID:26108065
- IL1RN: implicated, IDA PMID:16259926; IDA PMID:16763508; IDA PMID:18363573; 1 more
- NOS1: marker via orthology, IEA based on Nos1 (Rno)
- MAP3K5: implicated via orthology, IEA based on Map3k5 (Rno)
- C5: marker via orthology, IEA based on C5 (Rno) | implicated via orthology, IEA based on C5 (Rno)
- FN1: marker via orthology, IEA based on Fn1 (Rno)
- NFE2L2: marker via orthology, IEA based on Nfe2l2 (Rno)
- IL1B (interleukin 1 beta): marker via orthology, IEA based on Il1b (Rno)
- BNIP3: marker via orthology, IEA based on Bnip3 (Rno)
- CYP19A1: implicated via orthology, IEA based on Cyp19a1 (Rno)
- HBEGF: marker via orthology, IEA based on Hbegf (Rno)
- PKD2: marker via orthology, IEA based on Pkd2 (Rno)
- GSTM1: marker via orthology, IEA based on Gstm1 (Rno)
- MYC: marker via orthology, IEA based on Myc (Rno)
- ITGB2: implicated via orthology, IEA based on Itgb2 (Rno) | marker, IEP PMID:20504838
- AMBP: implicated, IMP PMID:8963945
- EGFR: marker via orthology, IEA based on Egfr (Rno)
- PDGFRA: marker via orthology, IEA based on Pdgfra (Rno)
- EPAS1: implicated via orthology, IEA based on Epas1 (Rno)
- CYP27B1: implicated via orthology, IEA based on Cyp27b1 (Rno)
- MMP7: implicated via orthology, IEA based on Mmp7 (Rno)
- PDGFB: marker via orthology, IEA based on Pdgfb (Rno)
- HPR (haptoglobin-related protein): marker via orthology, IEA based on Hp (Rno)
- CCL3: marker, IEP PMID:20482449; IEP PMID:17298994
- CARD16: implicated via orthology, IEA based on Casp1 (Rno)
- REN: marker, IEP PMID:30407370
- BCL2L1: marker via orthology, IEA based on Bcl2l1 (Rno)
- HSP90B2P: implicated via orthology, IEA based on Hsp90b1 (Rno)
- HP: marker via orthology, IEA based on Hp (Rno)
- SIRT1: marker via orthology, IEA based on Sirt1 (Rno)
- CASP3 (caspase 3): marker via orthology, IEA based on Casp3 (Rno)
- ARG1: marker via orthology, IEA based on Arg1 (Rno)
- TNFRSF1B: marker, IEP PMID:18074478; IEP PMID:12500222
- GSTT1: marker via orthology, IEA based on Gstt1 (Rno)
- MMP3: marker, IEP PMID:22845765
- MTOR: implicated via orthology, IEA based on Mtor (Rno)
- IL10: implicated via orthology, IEA based on Il10 (Rno)
- PAX2: marker via orthology, IEA based on Pax2 (Rno)
- BAD: marker via orthology, IEA based on Bad (Rno)
- HIF1A: marker via orthology, IEA based on Hif1a (Rno) | implicated via orthology, IEA based on Hif1a (Rno)
- DDIT3: marker via orthology, IEA based on Ddit3 (Rno)
- ADAM17: marker via orthology, IEA based on Adam17 (Rno)
- F3: marker via orthology, IEA based on F3 (Rno)
- SERPINE1: marker, IEP PMID:16221712 | implicated, IMP PMID:18192922
- PTGER4: implicated via orthology, IEA based on Ptger4 (Rno)
- PDGFA: marker via orthology, IEA based on Pdgfa (Rno)
- HYAL2: marker via orthology, IEA based on Hyal2 (Rno)
- SLC34A1: marker via orthology, IEA based on Slc34a1 (Rno)
- GLO1: implicated via orthology, IEA based on Glo1 (Rno) | implicated, IDA PMID:19211689
- MPO: implicated via orthology, IEA based on Mpo (Rno) | implicated, IAGP PMID:22739978
- FIS1: marker via orthology, IEA based on Fis1 (Rno)
- PTGS2 (prostaglandin-endoperoxide synthase 2): implicated via orthology, IEA based on Ptgs2 (Rno)
- FGB: implicated, IDA PMID:21685370 | marker via orthology, IEA based on Fgb (Rno)
- CCL2: implicated via orthology, IEA based on Ccl2 (Rno)
- ACE2: marker via orthology, IEA based on Ace2 (Rno)
- RB1 (RB transcriptional corepressor 1): marker via orthology, IEA based on Rb1 (Rno)
- CYP2E1 (cytochrome P450 family 2 subfamily E member 1): marker via orthology, IEA based on Cyp2e1 (Rno)
- ALB (albumin): marker, IEP PMID:24370342
- PPARGC1A: implicated via orthology, IEA based on Ppargc1a (Rno)
- SCGB1A1: marker via orthology, IEA based on Scgb1a1 (Rno)
- CFH: marker via orthology, IEA based on Cfh (Rno) | implicated, IDA PMID:20538296
- CASP1 (caspase 1): implicated via orthology, IEA based on Casp1 (Rno)
- HAVCR1: marker, IEP PMID:23319831; IEP PMID:23085062 | marker via orthology, IEA based on Havcr1 (Rno)
- NES (nestin): marker via orthology, IEA based on Nes (Rno)
- MIR188: marker via orthology, IEA based on Mir188 (Rno) | marker, IEP PMID:27528406
- C3: marker via orthology, IEA based on C3 (Rno)
- KCNJ11 (potassium inwardly rectifying channel subfamily J member 11): marker via orthology, IEA based on Kcnj11 (Rno)
- TNF: marker via orthology, IEA based on Tnf (Rno)
- VWF: marker via orthology, IEA based on Vwf (Rno)
- CALCA: implicated via orthology, IEA based on Calca (Rno)
- GATM (glycine amidinotransferase): marker via orthology, IEA based on Gatm (Rno)
- OGG1: marker via orthology, IEA based on Ogg1 (Rno)
- MC1R: marker via orthology, IEA based on Mc1r (Rno)
- FGG: marker via orthology, IEA based on Fgg (Rno)
- HMOX1: implicated via orthology, IEA based on Hmox1 (Rno)
- NPPB: implicated, IDA PMID:20438292 | marker via orthology, IEA based on Nppb (Rno) | marker, IEP PMID:23837838; IEP PMID:23415693; IEP PMID:23192919
- PRNP: implicated via orthology, IEA based on Prnp (Rno)
- NOS3: marker via orthology, IEA based on Nos3 (Rno)
- IKBKB: implicated via orthology, IEA based on Ikbkb (Rno)
- CLU: marker via orthology, IEA based on Clu (Rno)
- TBX1 (T-box transcription factor 1): marker via orthology, IEA based on Tbx1 (Rno)
- HGF (hepatocyte growth factor): implicated via orthology, IEA based on Hgf (Rno)
- FGFR2: implicated via orthology, IEA based on Fgfr2 (Rno)
- EGLN1: marker via orthology, IEA based on Egln1 (Rno)
- SLC22A1: implicated via orthology, IEA based on Slc22a1 (Rno)
- MUC1: implicated via orthology, IEA based on Muc1 (Rno)
- B2M: marker via orthology, IEA based on B2m (Rno)
- CS: implicated via orthology, IEA based on Cs (Rno)

Further genes annotated to more specific terms (5):
- TEK (TEK receptor tyrosine kinase)
- BMP7 (bone morphogenetic protein 7)
- AK4P3 (adenylate kinase 4 pseudogene 3)
- NOG (noggin)
- AK4 (adenylate kinase 4)

Disease: acute kidney failure
Abrupt reduction in kidney function. Acute kidney injury encompasses the entire spectrum of the syndrome including acute kidney failure; ACUTE KIDNEY TUBULAR NECROSIS; and other less severe conditions.
Identifier: DOID:3021
Synonyms: acute kidney failures; Acute Kidney Injuries; Acute Kidney Injury; Acute Kidney Insufficiencies; Acute Kidney Insufficiency; Acute Renal Failure
Parent terms: is a kidney failure
Child terms with annotated genes: hepatorenal syndrome (2); acute kidney tubular necrosis (7)
